GO term: positive regulation of long-term neuronal synaptic plasticity
Species: Rattus norvegicus
Database: Gene Ontology annotations
Description: A process that increases long-term neuronal synaptic plasticity, the ability of neuronal synapses to change long-term as circumstances require. Long-term neuronal synaptic plasticity generally involves increase or decrease in actual synapse numbers.
Identifier: GO:0048170
Synonyms: up regulation of long-term neuronal synaptic plasticity; up-regulation of long-term neuronal synaptic plasticity; upregulation of long-term neuronal synaptic plasticity
Parent terms: is a regulation of long-term neuronal synaptic plasticity; is a positive regulation of neurogenesis
Aspect: biological process
Evidence codes: IBA biological aspect of ancestor; IDA direct assay; IEA electronic annotation; IMP mutant phenotype; ISO sequence orthology; ISS sequence or structural similarity

Genes annotated directly (11):
- Kdr (kinase insert domain receptor): involved in, IMP PMID:18221855
- Fxr2 (FMR1 autosomal homolog 2): involved in, IBA
- Ephb2 (Eph receptor B2): acts upstream of or within, ISO
- Neurl1 (neuralized E3 ubiquitin protein ligase 1): involved in, IBA; IEA; ISO
- Kit (KIT proto-oncogene receptor tyrosine kinase): involved in, IMP PMID:11112797
- Grm5 (glutamate metabotropic receptor 5): involved in, IDA PMID:12740378
- Fxr1 (FMR1 autosomal homolog 1): involved in, IBA
- Fmr1 (fragile X messenger ribonucleoprotein 1): involved in, IMP PMID:28894415; IBA
- Shank3 (SH3 and multiple ankyrin repeat domains 3): involved in, ISS; ISO
- Nptn (neuroplastin): involved in, IMP PMID:10759566
- Bdnf (brain-derived neurotrophic factor): involved in, IMP PMID:14699417
